Zinc finger, FYVE/PHD-type
Homo sapiens, Harmonizome dataset InterPro Predicted Protein Domain Annotations

Link: https://www.ebi.ac.uk/interpro/entry/IPR011011
Set type: protein domain
Association: protein-protein domain associations by sequence similarity to domain signatures
Measurement: association by computational motif search

Genes (133):
AIRE, ANKFY1, ASH1L, ATRX, BAZ1A, BAZ1B, BAZ2A, BAZ2B, BPTF, BRD1, BRPF1, BRPF3, BSN, CHD3, CHD4, CHD5, CXXC1, DIDO1, DNMT3B, DNMT3L, DPF1, DPF2, DPF3, EEA1, FBXL19,
FGD2, FGD3, FYCO1, G2E3, HGS, ING1, ING2, ING3, ING4, ING5, INTS12, JADE1, JADE2, JADE3, KAT6A, KAT6B, KDM2A, KDM2B, KDM4A, KDM4B, KDM4C, KDM5A, KDM5B, KDM5C, KDM5D,
KDM7A, KMT2A, KMT2B, KMT2C, KMT2D, KMT2E, MLLT10, MLLT6, MLPH, MTF2, MTMR3, MTMR4, MYRIP, NSD1, NSD2, NSD3, PCLO, PHF1, PHF10, PHF11, PHF12, PHF13, PHF14, PHF19, PHF2,
PHF20, PHF20L1, PHF21A, PHF21B, PHF23, PHF24, PHF3, PHF7, PHF8, PHRF1, PIKFYVE, PLEKHF1, PLEKHF2, PYGO1, PYGO2, RAG2, RBSN, RFFL, RIMS1, RIMS2, RNF34, RPH3A, RPH3AL, RSF1, RUFY1,
RUFY2, RUFY4, SHPRH, SP110, SP140, SP140L, SPIRE1, SPIRE2, SYTL3, SYTL4, SYTL5, TAF3, TCF19, TRIM24, TRIM28, TRIM33, TRIM66, UBR7, UHRF1, UHRF2, WDFY1, WDFY2, WDFY3, ZFYVE1, ZFYVE16,
ZFYVE19, ZFYVE21, ZFYVE26, ZFYVE27, ZFYVE28, ZFYVE9, ZMYND11, ZMYND8
